# chemical compound accumulation: increased rate (trehalose)

Organism: Saccharomyces cerevisiae S288C
Source: Saccharomyces Genome Database phenotype annotations

Genes whose perturbation gives this phenotype (1):
- JJJ1 (Jjj1p): null, classical genetics PMID:27067354

Parent terms: is a chemical compound accumulation: increased rate
